Organism: Homo sapiens
Source: miEAA, miRTarBase mature

microRNAs (6):
hsa-miR-1-3p, hsa-miR-186-5p, hsa-miR-320a-3p, hsa-miR-361-3p, hsa-miR-6715a-3p, hsa-miR-6729-3p

microRNA set: NCAPD3
